cellular response to fatty acid
Canis lupus familiaris, Gene Ontology annotations

Any process that results in a change in state or activity of a cell (in terms of movement, secretion, enzyme production, gene expression, etc.) as a result of a fatty acid stimulus.

Identifier: GO:0071398
Parent terms: is a response to fatty acid; is a cellular response to lipid; is a cellular response to oxygen-containing compound
Child terms with annotated genes: cellular response to oleic acid (1); cellular response to arachidonate (2)
Aspect: biological process
Evidence codes: IBA biological aspect of ancestor; IEA electronic annotation; ISS sequence or structural similarity

Genes annotated directly (3):
- FFAR2 (free fatty acid receptor 2): involved in, IBA; IEA
- UCP1 (uncoupling protein 1): involved in, IEA; ISS
- A0A8I3MKX3: involved in, IBA; IEA

Genes annotated directly: involved in, IEA (5):
- KCNK4 (potassium two pore domain channel subfamily K member 4)
- NR1H4 (nuclear receptor subfamily 1 group H member 4)
- OR51E2 (olfactory receptor family 51 subfamily E member 2)
- PDK3 (pyruvate dehydrogenase kinase 3)
- PDK4 (pyruvate dehydrogenase kinase 4)

Further genes annotated to more specific terms (2):
- DGAT2 (diacylglycerol O-acyltransferase 2)
- KCNK10 (potassium two pore domain channel subfamily K member 10)
